Organism: Mus musculus
Source: Gene Ontology annotations
Aspect: biological process
Evidence codes: ISO sequence orthology

Genes annotated directly (1):
- Ccl5 (C-C motif chemokine ligand 5): involved in, ISO

GO term: T-helper 1 cell diapedesis
The passage of a T-helper 1 cell between the tight junctions of endothelial cells lining blood vessels, typically the fourth and final step of cellular extravasation. A T-helper 1 cell is a CD4-positive, alpha-beta T cell that has the phenotype T-bet-positive and produces interferon-gamma.
Identifier: GO:0035688
Synonyms: Th1 cell diapedesis
Parent terms: is a helper T cell diapedesis; part of T-helper 1 cell extravasation
